Organism: Homo sapiens
Source: Probes & Drugs

Targets (9):
- HPGD (15-hydroxyprostaglandin dehydrogenase): biochemical pActivity 4.5
- HTT (huntingtin): biochemical pActivity 4.95
- LMNA (lamin A/C): biochemical pActivity 4.45
- SMN1 (survival of motor neuron 1, telomeric): biochemical pActivity 4.9
- MAPT (microtubule associated protein tau): biochemical pActivity 4.9
- KDM4E (lysine demethylase 4E): biochemical pActivity 4.6
- FFP: biochemical pActivity 4.7
- RORC (RAR related orphan receptor C): biochemical pActivity 4.75
- ALDH1A1 (aldehyde dehydrogenase 1 family member A1): biochemical pActivity 4.7

Compound: PD231190
